# CHST15

Organism: Homo sapiens
Source: miEAA, NPInter mature

microRNAs (28):
- hsa-miR-5688
- hsa-miR-30c-2-3p
- hsa-miR-145-3p
- hsa-miR-615-3p
- hsa-miR-922
- hsa-miR-548n
- hsa-miR-600
- hsa-miR-668-3p
- hsa-miR-1226-3p
- hsa-miR-548b-3p
- hsa-miR-377-3p
- hsa-miR-4325
- hsa-miR-300
- hsa-miR-3186-3p
- hsa-miR-4327
- hsa-miR-483-3p
- hsa-miR-2053
- hsa-miR-381-3p
- hsa-miR-509-3-5p
- hsa-miR-155-3p
- hsa-miR-495-3p
- hsa-miR-302c-3p
- hsa-miR-342-3p
- hsa-miR-3115
- hsa-miR-944
- hsa-miR-548k
- hsa-miR-30c-1-3p
- hsa-miR-509-3p
